Gene set: acquired immunodeficiency syndrome
Species: Homo sapiens
Database: Harmonizome dataset DISEASES Experimental Gene-Disease Association Evidence Scores
Description: A Human immunodeficiency virus infectious disease that results_in reduction in the numbers of CD4-bearing helper T cells below 200 per ┬ÁL of blood or 14% of all lymphocytes thereby rendering the subject highly vulnerable to life-threatening infections and cancers, has_material_basis_in Human immunodeficiency virus 1 or has_material_basis_in Human immunodeficiency virus 2, which are transmitted_by sexual contact, transmitted_by transfer of blood, semen, vaginal fluid, pre-ejaculate, or breast milk, transmitted_by congenital method, and transmitted_by contaminated needles. Opportunistic infections are common in people with AIDS. (Human Disease Ontology, DOID_635)
Set type: disease
Association: gene-disease associations by integrating evidence from experimental studies
Measurement: genetic association by data aggregation from genome-wide association and other genetic association studies

Genes (80):
- HLA-C (major histocompatibility complex, class I, C)
- MICA (MHC class I polypeptide-related sequence A)
- MICB (MHC class I polypeptide-related sequence B)
- POU5F1 (POU class 5 homeobox 1)
- PARD3B (par-3 family cell polarity regulator beta)
- C6orf15 (chromosome 6 open reading frame 15)
- HLA-J (major histocompatibility complex, class I, J (pseudogene))
- RYR3 (ryanodine receptor 3)
- SASH1 (SAM and SH3 domain containing 1)
- HCRTR2 (hypocretin receptor 2)
- USP26 (ubiquitin specific peptidase 26)
- POLR1H (RNA polymerase I subunit H)
- GRM5 (glutamate metabotropic receptor 5)
- TSRM
- NBEA (neurobeachin)
- UGT1A3 (UDP glucuronosyltransferase family 1 member A3)
- DGKI (diacylglycerol kinase iota)
- PRMT6 (protein arginine methyltransferase 6)
- BICRA (BRD4 interacting chromatin remodeling complex associated protein)
- GRM8 (glutamate metabotropic receptor 8)
- EPHA5 (EPH receptor A5)
- CYP7B1 (cytochrome P450 family 7 subfamily B member 1)
- WDR59 (WD repeat domain 59)
- MCM8 (minichromosome maintenance 8 homologous recombination repair factor)
- PRKAB2 (protein kinase AMP-activated non-catalytic subunit beta 2)
- SNHG32 (small nucleolar RNA host gene 32)
- H3C10 (H3 clustered histone 10)
- ADAM18 (ADAM metallopeptidase domain 18)
- KCNMB3P1 (KCNMB3 pseudogene 1)
- MAST4 (microtubule associated serine/threonine kinase family member 4)
- WDR27 (WD repeat domain 27)
- RFPL1 (ret finger protein like 1)
- DRGX (dorsal root ganglia homeobox)
- EYS (EGF-like photoreceptor maintenance factor)
- NEDD9 (neural precursor cell expressed, developmentally down-regulated 9)
- TNXB (tenascin XB)
- AOAH (acyloxyacyl hydrolase)
- HLA-B (major histocompatibility complex, class I, B)
- RXRG (retinoid X receptor gamma)
- PABPC1 (poly(A) binding protein cytoplasmic 1)
- EVI5L (ecotropic viral integration site 5 like)
- STT3B (STT3 oligosaccharyltransferase complex catalytic subunit B)
- CMTM8 (CKLF like MARVEL transmembrane domain containing 8)
- DYRK1A (dual specificity tyrosine phosphorylation regulated kinase 1A)
- MUC21 (mucin 21, cell surface associated)
- CCR5 (C-C motif chemokine receptor 5)
- GABRG1 (gamma-aminobutyric acid type A receptor subunit gamma1)
- GPC5 (glypican 5)
- MAD2L1 (mitotic arrest deficient 2 like 1)
- ZFP90 (ZFP90 zinc finger protein)
- HSP90AA4P (heat shock protein 90 alpha family class A member 4, pseudogene)
- NAV2 (neuron navigator 2)
- DNAJC5B (DnaJ heat shock protein family (Hsp40) member C5 beta)
- ST8SIA3 (ST8 alpha-N-acetyl-neuraminide alpha-2,8-sialyltransferase 3)
- ZDHHC19 (zDHHC palmitoyltransferase 19)
- HMGXB3 (HMG-box containing 3)
- GLRX3 (glutaredoxin 3)
- TGFBRAP1 (transforming growth factor beta receptor associated protein 1)
- PSORS1C1 (psoriasis susceptibility 1 candidate 1)
- SLCO5A1 (solute carrier organic anion transporter family member 5A1)
- FAM174B (family with sequence similarity 174 member B)
- ANXA1 (annexin A1)
- TMEM182 (transmembrane protein 182)
- BUD13 (BUD13 spliceosome associated protein)
- IL32 (interleukin 32)
- ZNF385D (zinc finger protein 385D)
- GPR156 (G protein-coupled receptor 156)
- PC (pyruvate carboxylase)
- NRG3 (neuregulin 3)
- GRIN2A (glutamate ionotropic receptor NMDA type subunit 2A)
- TBC1D32 (TBC1 domain family member 32)
- PPP3CC (protein phosphatase 3 catalytic subunit gamma)
- SORBS3 (sorbin and SH3 domain containing 3)
- DAB1 (DAB adaptor protein 1)
- RPS6KA2 (ribosomal protein S6 kinase A2)
- RUNX1 (RUNX family transcription factor 1)
- GALNT14 (polypeptide N-acetylgalactosaminyltransferase 14)
- CCRL2 (C-C motif chemokine receptor like 2)
- C1orf174 (chromosome 1 open reading frame 174)
- PRKG2 (protein kinase cGMP-dependent 2)
